GO term: detection of virus
Species: Macaca mulatta
Database: Gene Ontology annotations
Description: The series of events in which a stimulus from a virus is received and converted into a molecular signal.
Identifier: GO:0009597
Parent terms: is a response to virus
Aspect: biological process
Evidence codes: IBA biological aspect of ancestor; IEA electronic annotation

Genes annotated directly (2):
- RIGI (RNA sensor RIG-I): involved in, IEA
- ZCCHC3 (zinc finger CCHC-type containing 3): involved in, IBA; IEA
